# PMC6460526 F2

Organism: Homo sapiens
Source: Enrichr library PFOCR Pathways 2023
Set type: genes read from a pathway figure of a published paper
Resource: https://pfocr.wikipathways.org/

Genes (15):
BCL3, CDH2, CYLD, JUN, LTBR, NFKB2, RELA, RELB, SMO, SUFU, TAB1, TAB2, TRADD, TRAF2, TRAF5

Study: PMC6460526
